developmental and epileptic encephalopathy 31A
Rattus norvegicus, Alliance of Genome Resources disease annotations

A developmental and epileptic encephalopathy characterized by onset in the first months or years of life of refractory seizures and global developmental delay from early infancy that has material basis in heterozygous mutation in the DNM1 gene on chromosome 9q34.

Identifier: DOID:0080437
Synonyms: DEE31; DEE31A; developmental and epileptic encephalopathy 31; developmental and epileptic encephalopathy 31A, autosomal dominant; early infantile epileptic encephalopathy 31; EIEE31
Parent terms: is a early infantile epileptic encephalopathy; is a autosomal dominant disease; is a developmental and epileptic encephalopathy
Evidence codes: IEA electronic annotation

Associated genes (1):
- Dnm1 (dynamin 1): implicated via orthology, IEA based on DNM1 (Hsa), Dnm1 (Mmu)
